GO term: thiamine transport
Species: Xenopus tropicalis
Database: Gene Ontology annotations
Description: The directed movement of thiamine into, out of or within a cell, or between cells, by means of some agent such as a transporter or pore. Thiamine is vitamin B1, a water soluble vitamin present in fresh vegetables and meats, especially liver.
Identifier: GO:0015888
Synonyms: thiamin transport; vitamin B1 transport
Parent terms: is a vitamin transport; is a nitrogen compound transport; is a sulfur compound transport
Child terms with annotated genes: thiamine transmembrane transport (2)
Aspect: biological process
Evidence codes: IBA biological aspect of ancestor; IEA electronic annotation

Genes annotated directly (4):
- slc19a3 (solute carrier family 19 member 3 gene 1): acts upstream of or within, IEA
- slc19a2 (solute carrier family 19 member 2): acts upstream of or within, IEA | involved in, IBA
- slc19a3.2 (solute carrier family 19 member 3 gene 2): acts upstream of or within, IEA
- slc19a3.4 (solute carrier family 19 member 3 gene 4): acts upstream of or within, IEA

Further genes annotated to more specific terms (2):
slc25a19 slc44a4
